# DNA demethylation

Organism: Homo sapiens
Source: miEAA, miRPathDB GO Biological process mature

microRNAs (8):
hsa-miR-26a-5p, hsa-miR-27a-3p, hsa-miR-29a-3p, hsa-miR-29b-3p, hsa-miR-29c-3p, hsa-miR-3675-5p, hsa-miR-4738-5p, hsa-miR-92a-3p
